GO term: pantothenate transmembrane transporter activity
Species: Macaca mulatta
Database: Gene Ontology annotations
Description: Enables the directed movement of pantothenate across a membrane. Pantothenate is the anion of pantothenic acid, the amide of beta-alanine and pantoic acid; it is a B complex vitamin that is a constituent of coenzyme A and is distributed ubiquitously in foods.
Identifier: GO:0015233
Synonyms: vitamin B5 transmembrane transporter activity
Parent terms: is a monocarboxylic acid transmembrane transporter activity; is a modified amino acid transmembrane transporter activity; is a vitamin transmembrane transporter activity
Aspect: molecular function
Evidence codes: IEA electronic annotation

Genes annotated directly (1):
- SLC5A6 (solute carrier family 5 member 6): enables, IEA
